Disease: Undifferentiated carcinoma of nasopharynx
Species: Homo sapiens
Database: DisGeNET, all sources
UMLS: C0279748
Class: Neoplastic Process

Score below 0.1, mostly text-mined (23):
- PPARD (peroxisome proliferator activated receptor delta)
- PSMB9 (proteasome 20S subunit beta 9)
- PDLIM7 (PDZ and LIM domain 7)
- ATM (ATM serine/threonine kinase)
- B2M (beta-2-microglobulin)
- CCND1 (cyclin D1)
- BCL2 (BCL2 apoptosis regulator)
- CDKN2A (cyclin dependent kinase inhibitor 2A)
- NQO1 (NAD(P)H quinone dehydrogenase 1)
- EGFR (epidermal growth factor receptor)
- IDH2 (isocitrate dehydrogenase (NADP(+)) 2)
- KRAS (KRas proto-oncogene, GTPase)
- MAP3K1 (mitogen-activated protein kinase kinase kinase 1)
- NOTCH1 (notch receptor 1)
- NPC1 (NPC intracellular cholesterol transporter 1)
- PIK3CA (phosphatidylinositol-4,5-bisphosphate 3-kinase catalytic subunit alpha)
- PTEN (phosphatase and tensin homolog)
- SMARCB1 (SWI/SNF related BAF chromatin remodeling complex subunit B1)
- TP53 (tumor protein p53)
- VIM (vimentin)
- FBXW7 (F-box and WD repeat domain containing 7)
- SCGB3A1 (secretoglobin family 3A member 1)
- MIR125A (microRNA 125a)
